Organism: Mus musculus
Source: Enrichr library TRANSFAC and JASPAR PWMs
Set type: genes with a predicted binding motif of a transcription factor near the promoter
Resource: http://jaspar.genereg.net/html/DOWNLOAD/

Genes (1752):
1700001F09Rik, 1700013G24Rik, 1700034E13Rik, 2300009A05Rik, 2310002L09Rik, 2310057J18Rik, 2610008E11Rik, 3300002I08Rik, 4930453N24Rik, 4930590J08Rik, 4933436I01Rik, 5730507C01Rik, 9930012K11Rik, A4gnt, A530064D06RIK, A630001G21Rik, Aass, Abca1, Abcb1a, Abcc6, Abcd4, Abl1, Abr, Abtb2, Acap2,
Accs, Ackr1, Ccr9, Acoxl, Acp2, Acp3, Acsbg1, Acsm4, Actr10, Actrt1, Adam12, Adam23, Adamts6, Adamtsl3, Adar, Adcy4, Adcy6, Adgrb2, Adgrb3, Adgrf3, Adgrl4, Adnp2, Adtrp, Aebp2, Aff1,
Afp, Agbl2, Aggf1, Agtr1a, Ahcy, Ahi1, AI316807, AI747448, Prg3, AIM1, Aimp2, Ak7, Akain1, Aknad1, Akr1c21, Akr1e1, Aldh1a1, Aldh1a2, Aldh1a7, Aldh8a1, Alk, Alkbh8, Amer1, Amigo1, Anapc5,
Ang4, Ank3, Ankrd26, Ankrd37, Ankrd55, Ankrd6, Anks1b, Anks4b, Anxa10, Anxa11, Aopep, Aox4, Ap4b1, Apba3, Apcs, Apol11b, Apol7a, Aqp2, Aqr, Arap1, Arfip1, Arhgap26, Arhgap32, Arhgap6, Arhgef2,
Arhgef25, Arhgef38, Arhgef9, Arid3a, Arid3b, Arl6, Arl5c, Armc6, Armh4, Arpp21, Art1, Art5, Asb1, Asb11, Asb13, Asb17, Asb4, Asb8, Asb9, Ascl3, Ascl4, Ash2l, Asic2, Atf7ip, Atf7ip2,
Atg101, Atp1b2, Atp2a2, Atp6v0a4, Atp6v1c2, Atp6v1h, Atraid, Atxn7, AU018829, Aunip, Avpi1, Avpr2, B230219D22Rik, B3GNT1, B3gnt5, Baalc, Baiap2l2, Bbox1, BC005561, BC014805, BC018242, BC019943, BC048502, BC061237, Bcan,
Bcar3, Bcat1, Bckdha, Bckdk, Bcl2l12, Bco2, Bcor, Bean1, Bend3, Bend4, Bet1, Bhmt2, Bin1, Blnk, Bmp10, Bod1l, Brpf3, Brsk1, Bsph1, Bspry, Btbd35f10, Btbd35f11, Btbd35f12, Btbd35f14, Btbd35f17,
Btbd35f18, Btbd35f2, Btbd35f20, Btbd35f28, Btbd35f5, Btbd35f7, Btc, C1qtnf7, C1rl, C2cd4a, C8b, Ca13, Cabcoco1, Cables2, Cabp5, Cacna1c, Cacna1g, Cadm1, Calhm4, Camkv, Canx, Capn2, Capza2, Card10, Casd1,
Casp7, Casr, Cast, Cbr3, Cbx4, Ccdc28b, Ccdc51, Ccdc90b, Ccl27a, Ccl27al, Ccn1, Ccnd1, Ccnd2, Ccng2, Ccnj, Ccr5, Ccr6, Cd180, Cd1d2, Cd22, Cd28, Cd53, Cd55b, Cdc6, Cdca2,
Cdh12, Cdh17, Cdh2, Cdh7, Cdh8, Cdhr3, Cdk16, Cdk2, Cdx2, Cdx4, Ceacam12, Ceacam13, Ceacam16, Cenpq, Cerkl, Ces1g, Cfap206, Cfap20dc, Cfap58, Cfap68, Cfhr1, Chd8, Chia1, Chst10, Chst9,
Cic, Cidea, Cimap1b, Cimap3, Ckap4, Clca1, Clca2, Clca4c-ps, Cldn10, Cldn34b2, Cldn34b3, Clec1b, Clec2i, Clec4b1, Clec4n, Clic6, Clip2, Cln5, Clvs2, Cmbl, Cmtm2b, Cnga1, Cngb3, Cnnm4, Cnot2,
Cnot6l, Cnr2, Cntn5, Cntnap2, Coa6, Col23a1, Col25a1, Col3a1, Col6a2, Col9a2, Coq3, Coq8a, Coro1a, Cox7c, Cpne3, Cpsf4l, Cpsf6, Crct1, Creb3, Cript, Crisp3, Crispld1, Crlf2, Crocc, Cry2,
Cryzl1, Csf2rb, Csf2rb2, Csf3, Csgalnact1, Csmd3, Csn1s1, Csn1s2a, Cstf3, Ctdspl2, Ctnna3, Ctnnbl1, Cubn, Cuzd1, Cxcr3, Cxcr4, Cxxc1, Cxxc4, Cyfip2, Cyp27a1, Cyp2b23, Cyp2d11, Cyp2d34, Cyp2j11, Cyp2j13,
Cyp2j6, Dab2, Dapk1, Dbt, Dcaf17, Dclk1, Dclk2, Dclre1c, Dcp1a, Ddx3y, Ddx49, Defb21, Defb26, Defb28, Defb34, Defb35, Defb46, Defb5, Defb6, Defb7, Defb9, Derl2, Deup1, Dgcr6, Dhrs2,
Dhx36, Dhx38, Dhx40, Disp3, Dlgap1, Dll1, Dlx3, Dlx6, Dmtf1l, Dna2, Dnah5, Dnah7b, Dnajc1, Dnajc18, Dnajc28, Dohh, Dok6, Dppa3, Dpt, Dpysl2, Dpysl4, Drc11l, Drc4, Drosha, Dscaml1,
Dsel, Duox2, Duoxa2, Dusp15, Dusp5, Dux, Duxf4, Dync1li2, Dynlrb2, Dynlt1a, Dynlt1b, Dynlt1c, Dynlt1f, Dynlt2a2, Dynlt2a3, Dynlt2b, Dynlt5, E2f3, Ebf2, Eci1, Eda2r, Eddm13, Ednrb, Efnb1, Eftud2,
Egfr, Egln2, Egln3, Egr2, Ehf, Eid1, Eif1ax, Eif2b5, Eif4e1b, Eif5a2, Elavl4, Endou, Eng, Engase, Enpp2, Entpd6, Epb42, Epgn, Epha1, Ephx4, Erap1, Esp1, Esp23, Esp34, EU599041,
Evx1, Exo1, Exoc1, Exoc3, Eya1, F2rl1, F5, F8, F830045P16Rik, F9, Fa2h, Fabp7, Faf2, Fam117a, Fam135b, Fam149a, Fam162b, Fam170b, Fam174a, Fam47e, Fam98a, Fastkd1, Fbh1, Fbxl5, Fbxo16,
Fbxo25, Fbxo46, Fbxo48, Fbxw17, Fcho1, Fcna, Fcrl2, Fcrl1, Fem1b, Fermt3, Fes, Fgf12, Fgl2, Fhip1a, Ficd, Figla, Fign, Fiz1, Flg2, Fmo13, Fmo5, Fmr1nb, Fn3k, Fnd3c2, Fntb,
Folh1, Foxn3, Frem1, Frs2, Fsd2, Ftcd, FUT10, Fv1, Fxyd7, Fzd2, Gabra5, Gabra6, Gabrg1, Gabrr2, Gadd45a, Gadd45g, Galnt1, Galntl5, Garnl3, Gas2, Gask1b, Gatad2a, Gatb, Gatd1, Gatd3a,
Gbp11, Gbp2, Gclm, Gcnt2, Gcnt3, Gdap1, Gemin7, Gen1, Gfer, Gfi1b, Gfod2, Gga2, Ghitm, Gimap1, Gimap4, Gimap9, Glipr1l1, Glt28d2, Glt6d2, Glyat, Gm10058, Gm10096, Gm10136, Gm10147, Gm10230,
Gm10375, Gm10406, Gm10486, Gm10487, Gm10488, Gm13271, Gm14525, Gm14632, Gm14743, Gm14819, Gm15091, Gm16405, Gm16430, Gm1993, Gm2012, Gm2663, Gm2897, Gm3696, Gm4535, Gm4836, Gm4861, Gm5124, Gm5169, Gm525, Gm5409,
Gm5464, Gm5591, Gm5934, Gm5935, Gm6121, Gm826, Gm9104, Gm94, GMCL1L, Gnb2, Gnb3, Gng12, Gng7, Golgb1, Golph3l, Gorab, Gp1ba, Gpat4, Gphn, Gpm6a, Gpm6b, Gpr157, Gpr171, Gpr19, Gpr21,
Gpr45, Gpr52, Gpr65, Gprin1, Gpx6, Gramd2a, Grcc10, Grid2ip, Grm5, Gsdmc, Gsdmc3, Gsdmd, Gsdme, Gse1, Gtf2a2, Gtf2h1, Gtf3c1, Gtf3c3, Gtpbp2, Guca2a, Gucd1, Gucy1b2, Gvin1, Gxylt1, Gzmk,
H1f2, H1f7, H1f9, H2-M10.3, H2-M10.5, H2-M11, H2ac20, H2ac22, H2ac4, H2ac6, H2ac8, H2al3, H2ax, H2az2, H2bc1, H2bc12, H2bc18, H2bc3, H3f3b, H60b, Habp2, Hapln3, Haus7, Havcr1, Hbb-bh1,
Hbb-bs, Hdac9, Hebp1, Hecw1, Higd1b, Higd1c, Hivep3, Hmga1, Hnf1b, Hnf4g, Hoatz, Homez, Hoxa10, Hoxb9, Hp1bp3, Hpcal4, Hpgds, Hs3st3b1, Hspa2, Hspe1, Huwe1, Hypk, Icos, Ifi208, Ifi44l,
Ifit1bl1, Ifna12, Ifna16, Ifnar2, Ift122, Ift46, Ift52, Igbp1b, Igf1, Igf2bp3, Igsf21, Il12b, Il18r1, Il1rn, Il22, Il23a, Il25, Il31ra, Il33, Il4ra, Il6ra, Il6st, Impact, Inhba, Inppl1,
Insl6, Intu, Ipp, Iqub, Irak3, Irf3, Irf9, Irs3, Ist1, Itgb5, Itgbl1, Itih4, Itih5, Itm2c, Itpa, Itpr3, Itsn1, Ivns1abp, Jak3, Jaml, Kansl1l, Kansl3, Kash5, Kbtbd11, Kbtbd8,
Kcnab2, Kcnd3, Kcnh5, Kcnj15, Kcnk13, Kcnq1, Kcnrg, Kcns3, Kctd12, Kctd18, Kctd4, Kctd9, Keap1, Kera, Kif20a, Kif5c, Kif6, Kir3dl1, Kit, Klf15, Klf9, Klhl15, Klhl20, Klk1b22, Klra2,
Klra8, Klrb1a, Klrb1b, Klrg1, Klri2, Kmt5c, Kncn, Krt32, Krt76, Krtap13-1, Krtap3-1, Krtap31-3, Krtap4-27, Krtap4-9, Krtap6-1, Krtap6-3, Krtap6-5, Krtdap, Lamp5, Lamtor5, Lca5l, Lce6a, Nrl, Ldb2, Ldhal6b,
Lefty1, Lekr1, Letm1, Lgr4, LHFP, Lhfpl5, Lhx6, Limd1, Lin7b, Lipf, Lipk, Litaf, Lmo3, Lnx1, LOC100048884, LOC100048885, LOC100504323, Lpar6, Lpcat1, Lpcat3, Lpl, Lpp, Lrch3, Lrch4, Lrp6,
Lrpprc, Lrrc28, Lrrc36, Lrrc61, Lrrd1, Lsm14a, Lsmem1, Luc7l2, Lum, Lurap1l, Ly6d, Ly96, Lyn, M6pr, Mab21l1, Mab21l3, Magea14, Mageb18, Man1b1, Man1c1, Map2k4, Mapk14, Mapt, Mars1, Mast3,
Mavs, Mbnl2, Mcc, Mcpt1, Mcpt2, Mcpt8, Mcur1, Mecp2, Med16, Mef2b, Mefv, Meig1, Melk, Metrnl, Mettl14, Mettl17, Mettl23, Mfap3l, Mff, Mgat4c, Micu2, Mid1, Mindy1, Minpp1, Mios,
Mllt3, Mmaa, Mmp11, Mmp28, Mob2, Mocs2, Mon1a, Morn3, Morn4, Mppe1, Mrgprb1, Mrgprb3, Mrgprx2, Mrpl27, Mrpl54, Mrps18c, Mrps6, Mrtfb, Mms19, Msra, Mterf1b, Mterf4, Mtg1, Mthfd1l, Mtm1,
Mtmr1, Mtmr6, Mtnr1a, Mtpap, Muc15, Mup11, Mup13, Mup19, Mup2, Mup7, Mup8, Myh13, Myh8, Myl12b, Myl7, Myo1c, Nmi, Myoc, Myocos, Myot, Mzt1, N4bp2, N4bp2l1, Naa15, Naip5, Nap1l2,
Nat8f5, Nck1, Ncoa4, Ncoa5, Ncoa7, Ncor2, Ndp, Ndufa12, Ndufa13, Ndufs4, Ndufs6, Nek9, Neto2, Neurod2, Neurod4, Neurog1, Nf1, Nfia, Nfyc, Nhsl1, Nhsl2, Nipsnap3a, Nkx6-1, Nlrp1a, Nlrp3,
Nme9, Nol4, Nox4, Npm2, Nr6a1, Nradd, Nrarp, Nras, Nrg3, Nsmce3, Nsmce4a, Nsun3, Nsun6, Ntrk3, Ntsr2, Nudt5, Nup205, Nutm2, Nvl, Nxph1, Oas1b, Oas1c, Oas1h, Obp1a, Ocel1,
Ociad2, Odad4, Odaph, Olah, Olfm3, OLFR64, Oosp1, Opa3, Opcml, Opn4, Oprm1, Or10a2, Or10a4, Or10ad1, Or10ak11, Or10am5, Or10d1, Or10d4, Or10g3, Or10g3b, Or10h28, Or10h5, Or10j3, Or10j7, Or10v9,
Or11h4b, Or11q2, Or12d12, Or12d13, Or12d15, Or12j5, Or13a1, Or13a25, Or13a28, Or14a258, Or14a260, Or1e19, Or1e26, Or1e31, Or1f19, Or1j15, Or1j17, Or1l4, Or1n1b, Or1n2, Or1o11, Or2a20, Or2ag15, Or2ag2, Or2ag2b,
Or2ah1, Or2d3b, Or2g7, Or2j3, Or2l5, Or2m13, Or2t1, Or2w1, Or2y12, Or2y1e, Or4a39, Or4a66, Or4a70, Or4a80, Or4c1, Or4c111, Or4c113, Or4c3d, Or4d1, Or4d6, Or4e5, Or4f14d, Or4f4b, Or4k35, Or4k37,
Or4k44, Or4k45, Or4k49, Or4p23, Or4s2b, Or51a8, Or51af1, Or51f23, Or51k1, Or51s1, Or51v14, Or52a33, Or52ae7, Or52ae9, Or52b1, Or52e18, Or52e3, Or52n2, Or52n3, Or52s1, Or55b3, Or56b1, Or5af1, Or5ak20, Or5an1,
Or5an11, Or5an6, Or5aq1, Or5as1, Or5b107, Or5b116, Or5b118, Or5b119, Or5b24, Or5b95, Or5b99, Or5d14, Or5d16, Or5d38, Or5d41, Or5d46, Or5h18, Or5h25, Or5j1, Or5k8, Or5m5, Or5m8, Or5m9, Or5m9b, Or5p1,
Or5p5, Or5p64, Or5w1b, Or5w20, Or6b3, Or6b9, Or6c203, Or6c204, Or6c216, Or6c38, Or6c5c, Or6c6c, Or7c70, Or7c74, Or7e169, Or7g21, Or7g25, Or7h8, Or8b12b, Or8b42, Or8b46, Or8b55, Or8c11, Or8c16, Or8c8,
Or8g24, Or8g30, Or8g32, Or8g33, Or8g34, Or8g35, Or8h8, Or8k21, Or8k30, Or8k32, Or8k33, Or8k35, Or9k7, Orai1, ORF61, Oscar, Otoa, Otol1, Otor, Otud6a, Otx2, Oxsm, Pabpc1l, Pabpn1, Palmd,
Papss1, Paqr3, Pard3, Pard3b, Parp11, Parp2, Pate11, Pate14, Pate6, Patj, Patz1, Pax1, Pcdh7, Pcdh8, Pcdha3, Pcdha6, Pcdha9, Pcdhb1, Pcdhga2, Pcdhga4, Pced1b, Pcnt, Pcsk2, Pcyt1b, Pde1c,
Pde7a, Pdha1, Pdia5, Pdlim5, Pdzd2, Peg3, Pex12, Pex3, Pgap6, Pgm2l1, Phactr1, Phactr4, Phf6, Phox2b, Pi15, Pi4kb, Pigb, Pigh, Pigt, Pigx, Pih1d2, Pik3r6, Pilrb1, Pim2, Pin4,
Pir, Pira11, Pira4, Pira7, Pjvk, Pla2g7, Plch1, Plekha6, Plet1, Plgrkt, Plpp4, Plxdc2, Ccn3, Pmaip1, Pmel, Pmpcb, Pnldc1, Pnma5, Pnpla3, Pof1b, Pold3, Poldip3, Polm, Polr3g, Pop7,
Porcn, Pou2af2, Pou2f1, Pou2f3, Ppp1r12c, Ppp1r35, Ppp1r3g, Ppp2r3d, Prag1, Pramel22, Pramel6, Prdm4, Prelid3a, Prkacb, Prl2a1, Prl4a1, Prl6a1, Prmt2, Prmt9, Prom1, Prr11, Prr23a4, Prr5l, Prrc2a, Prrt3,
Prrx1, Prss2, Prss40, Prtg, Prx, Psg16, Psmd13, Psmd6, Psmg3, Ptges2, Pth1r, Ptp4a1, Ptpn2, Ptpra, Ptprc, Ptprh, Purb, Pvalb, Pwp1, Pwp2, Pwwp3b, Pym1, Rab18, Rab26, Rab33a,
Rab39b, Rab3c, Rab4a, Rabgap1l, Rad17, Rad51b, Ralyl, Rangrf, Rap1gds1, Rapgef4, Rasgef1b, Rasgrf2, Rasl12, Rassf7, Rassf8, Rbbp8, Rbfox2, Rbks, Rbm10, Rbm11, Rbm3, Rbm47, Rbm7, RBMY1A1, Rcn1,
Rcbtb1, Rdh11, Rdh14, Rec114, Reg2, Reg3a, Reg3d, Rel, Repin1, Reps2, Rergl, Resp18, Retn, Retsat, Rgma, Rgs22, Rgs4, Rhox2f, Rhox3a, Rhox7a, Rictor, Rimklb, Riok2, Ripor2, Rlf,
Rln1, Rln3, Rmnd1, Rnase6, Rnd2, Rnd3, Rnf144a, Rnf167, Rnf17, Rnf183, Snurf, Rnf44, Rnft1, Rogdi, Rpe, Rpl36a, Rpl7a, Rplp1, Rps27l, Rps4x, Rps6kb1, Rps6kl1, Rras, Rsad2, Rsph4a,
Rtl8a, Rtn1, Rtp4, Runx2, S100a6, Saa3, Saa4, Sack1g, Sall3, Samd4, Sash3, Satb1, Saxo2, Scaf1, Scarf2, Scd4, Scgb2b2, Schip1, Scin, Scyl3, Sdhaf3, Sdr42e1, Sebox, Sec13, Sec61a2,
Sec61g, Sel1l3, Sema3f, Sema4f, Senp6, Sephs1, Serf1, Serinc4, Serpina3c, Serpina3j, Serpina9, Serpinb3b, Serpinb3c, Serpinb3d, Serpinb7, Serpinb9c, Serpinb9f, Serpinf1, Sesn3, Sfrp2, Sftpd, Sgcz, Sgk3, Spp1, Sgsm1,
Sh2d1b1, Sh3bgrl, Sh3gl3, Sh3glb2, Shc1, Shf, Shisa7, Shkbp1, Shox2, Shroom3, Siah3, Sidt2, Sinhcaf, Sirt3, Ska1, Ska2, Skida1, Skint11, Skint8, Slamf6, Slc10a4-ps, Slc12a9, Slc13a5, Slc16a9, Slc17a9,
Slc19a3, Slc25a18, Mup1, Slc25a26, Slc25a43, Slc2a13, Slc2a9, Slc35a1, Slc35a2, Slc35e2, Slc35g2, Slc38a3, Slc38a5, Slc38a6, Slc39a11, Slc4a11, Slc5a9, Slc61a1, Slc66a3, Slc6a3, Slc6a5, Slc7a11, Slc9a2, Slc9a9, Slf1,
Slf2, Slfn1, Slfn2, Slfn4, Slitrk2, Slx, Slxl1, Smad2, Smg7, Smlr1, Smpd1, Smyd3, Snap25, Snap29, Snap91, Sncaip, Sned1, Snrnp200, Snrpc, Snrpd2, Snrpn, Snx20, Sobp, Sorbs1, Sos1,
Sowahb, Sox1, Sox12, Sox4, Sp110, Sp140, Sp9, Spaca5, Spaca7, Spag9, Spef1, Spef2, Spin1, Spmip8, Spr, Sprr2b, Sprr2d, Sprr2e, Sprr2f, Sprr2h, Sprr2i, Sprr2k, Sprr3, Sprr4, Spryd7,
Sptssa, Srbd1, Srcin1, Srebf2, Srsf12, Srsf5, Ssh2, Ssty1, St18, St6galnac5, St8sia5, Stac2, Stat4, Stk31, Ston2, Stox2, Stradb, Strn4, Stx3, Stx7, Stxbp2, Suclg2, Sucnr1, Sugp2, Sult6b2,
Sval2, Svep1, Swap70, Sycp3, Syna, Syt5, Sytl2, Taar3, Taar6, Taar8a, Taar8b, Taar8c, Tacc2, Tacr2, Taf9b, Taok3, Tas2r102, Tas2r106, Tas2r107, Tas2r108, Tas2r117, Tas2r118, Tas2r121, Tas2r123, Tas2r125,
Tas2r126, Tas2r130, Tas2r134, Tas2r135, Tas2r137, Tas2r138, Tas2r144, Tatdn3, Tbc1d10a, Tbc1d32, Tbc1d8b, Tbck, Tbx3, Tceal7, Tcp11, Tcstv1a, TCTE3, Tctn2, Tdpoz8, Tdrp, Tef, Tek, Tent5a, Terf1, Tesl1,
Tesmin, Tex14, Tex26, Tex264, Tex50, Tex56, Tgfb3, Thap12, Thap4, Thra, Tie1, Tlk1, Tll2, Tln1, Tlr9, Tm2d3, Tmc5, Tmed11, Tmem131, Tmem135, Tmem150c, Tmem174, Tmem19, Tmem192, Tmem220,
Tmem234, Tmem236, Tmem256, Tmem260, Tmem62, Tmem94, Tmprss7, Tmsb4x, Tmx4, Tnfaip3, Tnfaip8, Tnfsf10, Tnr, Tns2, Tom1, Tpbg, Tpbpa, Tpcn2, Tpgs2, Tph2, Tpm1, Tppp, Traf3ip2, Traf6, Tram1,
Trdn, Treml2, Trerf1, Trib3, Trim12a, Trim12c, Trim30d, Trim31, Trim40, Trim43b, Trim43c, Trim44, Trim60, Trim61, Trp53inp2, Trp63, Tsc22d3, Tsga10, Tsku, Tspan11, Tspan13, Tspan33, Tspan8, Ttc23, Ttc29,
Ttc32, Tubb1, Tubb3, Twist1, Txnl4b, Ube2i, Ube2s, Ubp1, Ucma, Ufl1, Ugt2a1, Ugt2a3, Ugt2b36, Ugt8a, Uimc1, Unc13a, Upk3a, Uqcrb, Usp13, Usp28, Usp29, Usp43, Usp44, Usp6nl, Usp8,
Utf1, Utp6, V1rd18, V1rd19, Vash1, Vat1, Vcpip1, Vegfd, Veph1, Vmn1r15, Vmn1r191, Vmn1r199, Vmn1r213, Vmn1r231, Vmn1r233, Vmn1r246, Vmn1r25, Vmn1r256, Vmn1r257, Vmn1r27, Vmn1r30, Vmn1r40, Vmn1r43, Vmn1r45, Vmn1r54,
Vmn1r61, Vmn1r69, Vmn1r70, Vmn1r73, Vmn1r76, Vmn1r80, Vmn1r81, Vmn1r85, Vmn1r86, Vmn1r88, Vmn2r104, Vmn2r17, Vmn2r20, Vmn2r21, Vmn2r22, Vmn2r28, Vmn2r30, Vmn2r37, Vmn2r47, Vmn2r74, Vmn2r75, Vmn2r80, Vmn2r81, Vmn2r83, Vmn2r94,
Vmn2r99, Vps18, Vps45, Vps50, Vrk2, Vsig2, Vta1, Vwc2, Vwc2l, Wars2, Wdfy3, Wdr17, Wdr20, Wdr41, Wdr43, Wdr86, Wscd1, Wwc2, Wwox, Xaf1, Xkr5, Xpr1, Ylpm1, Ythdf3, Zbtb33,
Zbtb6, Zc3h15, Zcchc18, Zfand2b, Zfhx4, Zfp1, Zfp112, Zfp120, Zfp207, Zfp219, Zfp26, Zfp263, Zfp286, Zfp300, Zfp362, Zfp40, Zfp42, Zfp428, Zfp488, Zfp524, Zfp536, Zfp54, Zfp60, Zfp644, Zfp658,
Zfp72, Zfp746, Zfp781a, Zfp810, Zfp811, Zfp830, Zfp831, Zfp846, Zfp87, Zfp936, Zfp946, Zfp964, Zfy1, Zfyve16, Zfyve26, Zhx1, Zhx2, Zic3, Zkscan17, Znhit6, Zpbp2, Zranb1, Zscan26, Zscan4f, Zscan5b,
Zswim6

Gene list: POU2F2 (mouse)
